SRP68 (Homo sapiens): relations recorded in MSigDB transcription factor motif sets

SRP68 has its expression controlled by AR; CEBPG; SP1; XBP1.